MYOD1 (mouse)
Mus musculus, Enrichr library TRANSFAC and JASPAR PWMs

Set type: genes with a predicted binding motif of a transcription factor near the promoter
Resource: http://jaspar.genereg.net/html/DOWNLOAD/

Genes (1671):
Ddx6, Trappc2, Ccdc83, Cpsf2, Chga, Tmem60, Cul3, Wnt9a, Tm7sf3, Banf2, Commd5, Adap1, Neil1, Misp, Myo7a, Nap1l4, 2700049A03Rik, Wrap73, Rpl7a, Rsph14, Patl2, Ctsh, Srd5a1, Fzd9, Atmin,
H2-Ob, Zfp687, Slc12a5, Ccdc69, Fastkd1, Gpr151, Fnbp1, Mybpc3, Spink4, Aass, Bdh1, Mpp3, Cacna1h, Arhgap9, Crym, Gigyf1, Ffar4, Fermt3, Trafd1, Wif1, Inpp4a, Phf2, Il2, L3mbtl2, Senp7,
Nlrp12, Nol4, Nr4a1, Syn2, Tmem50b, Them6, Tbcel, Aldh7a1, Sucla2, Fzd3, Ubtd2, Rasl10a, Fzd6, Vstm5, Pcdh8, Lrrc4, Fbxo47, Atp6v0d2, Slc33a1, Itpripl1, Pxdn, Atp11c, Gm15427, Gm9790, Krtap10-20,
Cfap70, Stox1, Itgal, Rlbp1, 1700003F12Rik, Crtc2, Pex16, Iffo2, Fem1c, Il22, Sned1, Lim2, Zfp367, Ubap1l, Itprip, Or10ad1, Cd9, Ssr4, Cyb5rl, Elapor2, Vegfb, Lgals6, Stc2, Gng5, Srp68,
Elovl1, Nhsl2, Nup35, Tmem158, Sgsh, Slc25a3, Cnksr1, Nlrc3, Tspan17, Stag3, Lyar, Hspd1, Cdh2, Ddx19b, Megf9, Naa40, Gas1, Ldlrad4, Hspa2, Map6, Sbspon, Ace, Zfp607b, Pgam5, Dlk2,
Usp9x, Rasgef1a, Adamts13, Lats2, B3galt5, Fcsk, Lmo2, Eif3l, Thumpd2, Hoxa1, Melk, Tmub1, Bmp3, Dap3, Naa15, Ccr9, Ca10, Ep400, Tcn2, Grm3, Sod3, Slc27a1, Cmss1, Gse1, Slc1a5,
Apoc4, Phf21b, Spo11, Upf3b, Fpr-rs3, Hinfp, Tpm1, Ccdc142, Nsun2, Nop53, Pkn1, Myh3, Srarp, Grik5, Ilkap, Nacc2, B230217C12Rik, Csnk1e, Adi1, BC026585, Tbc1d22a, Pdzd4, Rad18, Rpl38, Tmem236,
Sprtn, Adam11, Kif19a, Rims4, Desi1, Ankrd53, Wscd2, Cybrd1, Ggta1, Vegfc, Stc1, Arl15, Imp3, Krtap4-16, Krtap4-1, Spata1, Mier1, Txndc16, Osbpl2, Ctc1, Samd8, Nptxr, Foxf2, Trim33, Nhp2,
Cimap1d, Pfdn2, Krt9, Or52e4, Vps37a, Stard10, Igsf5, Plppr1, Glis2, Slc9a8, Ankrd13b, Eif4ebp2, A3galt2, Gprc6a, Tspan18, Dhx32, Trerf1, Gadd45b, C4b, Rusc2, Lmf1, Bola3, Strc, Gtpbp2, Zfp182,
Efemp2, Dpp9, Ankrd48, Oacyl, Lsp1, Tfeb, Myg1, Pou3f1, Pfdn6, Memo1, Adamts10, Baiap2l2, Tert, Ift25, Prm1, Alpl, Sun1, Sec14l2, Oasl1, Slc37a1, Wfdc18, Dmrta1, Zfp740, Ccl25, AI314976,
Cstf1, Ccnb1, Kcne5, Tmem229a, Ptcra, Scly, Frmd6, Or6b2, Tbc1d25, Gfi1, Wdr41, Serhl, Cacnb1, Orm2, Zbtb12, Zfp664, Akna, Matr3, OLFR13, Tsc22d2, Zyx, Tpm3, Bag6, Tmprss6, Cadm3,
Ltb, Fadd, Dnajb14, Nrtn, Fzd5, B3GNT1, Kcnj6, Kcnq4, Gltp, Cenpv, Syt6, Hadhb, Jup, Dctpp1, Ubqln5, Psmb11, Vamp2, Rin3, Cyp20a1, Tmem25, Prame62, Smagp, Rgs3, Mat2a, Ano1,
Fblim1, Mtg2, Slc30a9, Cela3b, Grip1, Plk3, Guca2b, Ppil6, 3110040N11Rik, Plcl1, Hat1, 1110065P20Rik, Pml, Spns1, Srd5a2, Casp6, Wdr47, Fes, Ophn1, Fkbp6, Dbndd1, Creb3l3, Dcaf11, Tacr2, Acp5,
Or2t45, Pdzk1, Rab11fip4, Icosl, Npas2, Fam149b, Heatr5b, Rbfox3, Or5p56, C4a, Ppef2, Prr19, Arpc2, Bptf, Extl3, Pxn, Ctu2, Taf11, Ddi2, Gucy1b2, Lzts3, Or14a256, Primpol, Cstdc1, Med12,
Ppp2r1a, Alg6, Scgb1c1, Ak5, Caprin1, Prkx, Baiap2, Csf2rb2, Rad54l2, Limd1, 4930524B15Rik, Fasn, Uchl1, Serpina3n, Igfbp4, Kctd9, Sec61a1, Lcn5, Sema3d, Col4a3, Rhof, Mpc1l, Prlhr, Prkn, Gngt1,
Hnrnpu, Fam3a, Sox9, Hacd1, Pfn4, Tmem116, Wdr46, Gga2, Pacs2, Prdm4, Vash1, Bscl2, Wnt7b, Prkar1b, Popdc3, Mrgprb5, Eaf2, Nanos2, Sirt4, Tifab, Smarca4, Large2, Dohh, Anapc16, Dnajc9,
Cln8, Ndc1, Sort1, Eln, Sik2, Cel, Or1i2, Slc36a2, Nnt, Slfn5, Gdf15, Cntnap1, H2ac6, Atp8b1, 1700006A11Rik, H3c15, Folr2, H1f8, Cacnb4, Fnta, Tex13b, Bpifa1, Ubr4, Tnfrsf11a, Rragc,
Elavl3, Ahdc1, Cdhr1, Rara, Ireb2, Spi1, Htra3, H2ab1, Hook2, Peg3, Tmem121, Nfu1, Ankrd52, Lin37, Fgf21, Or4c111, Mapk12, Tsr1, Czib, Lin9, Ndufa5, BC066135, Myl6b, Galnt9, Arhgef2,
Ptpro, BC013712, Rp2, ADSS, BC023829, Spmip6, D930020B18Rik, Shc1, Zfp553, Smarcd2, Cxxc1, Trappc8, Klhdc1, Ggps1, 1110020G09RIK, Nf2, Agpat2, Sys1, Slc37a4, Cacng5, Fam89a, Cxcr3, Lmtk3, Chrng, Ttc13,
Vma21, Ptprk, Pwwp2b, Cldn14, Abcc10, Elmo3, Zbtb42, Gjc1, Spin2d, Pitpna, Nadk, Nos3, Slc25a1, Actb, Itprid2, Casc3, Rpl18a, Trex2, Lat, Psmd8, Spats1, Kcnk3, Spatc1l, Nipal4, Naca,
Cdt1, Arid3a, Map3k15, Phb1, Pglyrp4, Kcnj4, Adat1, Foxb1, Fchsd2, Gm815, Ifi35, Tnnt2, Sirt2, Spock1, Lix1, Tmem229b, Itprid1, Spats2l, Dppa5a, Pigz, Slc35b1, Csrnp2, Rem2, Th, Slc25a48,
Elac2, Cyrib, Rpl19, Fmnl2, Ano7, Garem2, Hk1, Cbr1, Gpr162, Phkb, Pvalb, Aida, Upk1a, Unc93a, Agmat, Epo, Aifm3, Setd1a, Usp22, Cdh22, Tm4sf5, Cobll1, Btnl10, Rad51c, Sstr2,
Nasp, Hemk2, Whr1, Snap29, Ets2, Fkbp10, Zap70, Rnf224, Ift22, H2ac7, Sowahb, Ptgfrn, Tedc1, Fam185a, Rpap2, Fut1, Dnase1l2, Lgals4, Adgrg1, Steap4, Arid4b, Ceacam13, Zbtb11, Angptl2, Rtkn2,
Zdhhc22, Homer3, Pth, Tppp, Ache, Onecut3, Tmprss11f, Trim58, Atp6v0b, Crk, Prpf19, Ezh1, Nfasc, Lyz1, Man1a2, Ticam1, BC049762, Tektip1, Wdfy3, Wipi2, Sqstm1, Zfp467, Phyh, Krt79, Aldh18a1,
Hba-a1, Or6aa1, Actr3, Tmem92, Ap5b1, Crim1, Fbxo5, Ifna11, Aox1, Tlcd3b, Cabp2, Fancd2, Kif21a, Cdk9, C3, Lama5, Nphp3, Ago4, Gnb1l, Gorasp1, 1700029F12Rik, Oscar, Flad1, Sh3bp1, Tlx3,
Ap1ar, Chmp4c, Zbtb14, Tbc1d14, Cpn2, Dnajc5g, Golm2, Arl6ip4, Naif1, Tmem63a, Epb42, Stab1, Stkld1, Cyld, Rab25, Ciroz, Cpsf4l, Arhgap45, Abraxas2, Rad54b, Hs3st6, Wdr38, S1pr2, Fam76a, Insc,
Sprr1a, Espn, Pabpc1l, Elof1, Cul7, Slc38a6, Hypk, Tnfrsf25, Fbxw9, Fgf17, Pcyt1a, Cfap276, Spsb2, Slc13a2, Slc38a8, Celf3, Aqp12, Nab2, Krtcap3, Sv2c, Ece2, Unc93a2, Arfgef2, Mob1a, Prr14,
Phactr3, Eif4e3, Rhd, Cdk8, Egfl7, Elapor1, Mfap2, Adnp, Matk, H2-Q10, Cd3e, Nlrx1, Dppa3, Trim13, Fry, Rnase10, Traf3ip2, Tom1l1, Snap25, Cdc42ep3, Trim66, Card9, C1qtnf5, Prss8, Fam78b,
Cela3a, Smurf2, Yy1, Dynlt1f, Higd1a, Nudt2, Acvr1c, Clk1, Nsun6, BC048507, Angptl6, Jpt1, Rbl1, Anapc15, Fam199x, Rph3al, Tamm41, Nipal3, Rnf44, Zfp30, Prkag2, Rpusd2, Wwp2, Lrrc42, Adgrf2,
Tox3, LOC100502831, Exoc6, Or11l3, Npw, Pdia2, Dnajc12, Gcc1, Slc4a1, Mapk8, Trpv3, Elane, Foxo6, Kcnh5, Atpaf1, Slc37a3, Dnajc1, H3c14, Kdm1a, D630023F18Rik, Atp2b1, Wnt5b, Artn, Col18a1, Gm5878,
Sgk2, Chchd5, Col14a1, Klhdc8b, Rapgef4, Rpl5, 1700012A03Rik, C1qtnf1, Tjp2, Ttbk1, Arl5b, Cmtm8, Coro2b, Klf4, Fbxl20, Npepl1, Ctcfl, Krtap10-4, Scaf4, Ccser2, Arrb2, Als2cl, Eif2ak1, Mast2, Sephs1,
Coxfa4l2, Orai1, Lgi3, Rnaseh2b, Alkbh7, Myl7, Zbtb32, Synm, Aqp5, Hhex, Cpne9, Dok6, Cog2, Mrm1, Tmem123, C77370, LOC100009614, Wwox, Baz2a, Nol12, Ube2b, Grb2, Slc6a21, Krtap10-24, Them5,
Ssc4d, Dpp6, Os9, Ghdc, Sgf29, Fam163b, Or10ac1, Chlsn, Pfkfb3, Pnpla2, Kank3, U46068, Trim11, Arhgef19, Dnmt1, Fxyd1, Pold1, Cracdl, Krt71, Trpv4, Tmem132d, Ung, Hoxa10, Marchf9, Cyp2a22,
Abcc3, Or10q1, Slc2a13, Smpd2, Bcam, Mvb12a, Lingo3, Pde4dip, Abcd1, Zmat1, Psmd5, Tbc1d24, Klhl3, Stk26, Dlx4, Gng13, Impa2, Stub1, Clec4n, Nbr1, Slc24a4, Mecom, 2310057M21Rik, Whamm, Gnb3,
Slc22a3, Kcng4, Snx29, Atp6v1c2, Scai, Plin4, C5ar1, Galnt3, Mrps18b, 6030468B19Rik, Prss57, Pcid2, Or4m1, Klhl38, Mmgt1, BC052040, Plcg2, Nudt12, Strip1, Apobec3, Josd2, Ndufa3, Dnai3, Pfn1, Rmdn3,
Fermt1, Apoc2, Klhdc10, Arhgap40, Gamt, Slc39a5, Arv1, Apol10b, Pira2, Tfip11, Hectd1, Dkkl1, Yrdc, Sema3b, Calhm1, Kif7, Gbx1, Repin1, Rln3, Asb6, Trim75, Sgsm2, Epc2, Slc10a3, Oas1c,
Urgcp, Cdca2, Lct, Ncoa5, Pnn, Rer1, Chrm3, Calr3, Dnajb5, Wfdc1, Pdxk, Gja3, Fam229a, Morn1, Carm1, Slc23a1, Col6a6, Or7c70, Plin5, Cct7, Ago2, Hspe1, Atg12, Or8k27, Hes3,
Septin4, Synj1, Kcnd3, Catsperg2, Krtap1-3, Rgs9, Kctd8, Tmprss5, Mrps35, Dennd4c, Nbea, Rrp12, Hyls1, Ube2g2, Pgr15l, Snu13, Mief2, Anxa4, Magoh, Ikbkg, Dusp2, P2ry1, Irf5, Tfdp1, Tspan1,
Pnck, Neo1, Anapc13, Terb2, Fbn1, Rrbp1, Ube2w, Krt20, S1pr3, Grn, Fbxo27, Ankrd39, Dmgdh, Ankrd28, Nrf1, Galnt12, Tmtc4, Aqp1, Defb23, Kdm2b, Mmp24, Cldn6, Gpc2, Scaf11, Cacng1,
Cdhr2, Slitrk3, Ly6g6c, Jmjd8, Pgp, Arhgap4, Aga, Trh, 1700020A23Rik, Zbtb26, Abhd14b, Lat2, Pacsin1, Sema3f, Satl1, Gdpd3, Nxf1, Zfp385a, Narf, Adamtsl5, Pik3cd, Unkl, Thtpa, Drc10, Thpo,
Ecd, Cd320, Brpf3, Usp29, Eras, Cd5, Mb, Meaf6, Or2a5, BC031181, Cep152, Nudt18, Apobec1, Set, Dmrt3, Cbfa2t3, Usp43, Rfx2, Col12a1, Mamstr, Neu2, Nsun7, Tubb1, Tspan11, Usp15,
Vwa1, Acap2, Lpar2, Stk11, Sumo2, Dolpp1, Cep63, 9030612E09Rik, Pitpnm3, Sesn2, Spaca6, Trim27, Nckipsd, Tmem98, Grb7, Capg, Matn4, Phtf2, Clcn2, Galntl5, Foxe1, Npy5r, Lpin3, Spata32, Rfxap,
Ccdc88b, Iqsec1, Emilin3, Zfpm2, S100g, Guca2a, Psmb10, Pias4, Tssk3, Ski, Nrbp2, Luc7l2, Acy3, Prorp, Pdcd2l, Slc1a2, Cer1, Ro60, Tprn, Rbm47, Nfatc1, Nphp4, Sult4a1, Wdr95, Rrp1b,
Polr3d, Lrp5, Coa6, Cdc42ep5, Ly6g6d, Sdr16c5, Ppm1n, Tle5, Hbegf, Gfra1, 2310011J03Rik, Lurap1, Slit1, Igf2bp1, Arpp21, Mlycd, Pced1a, D430041D05Rik, Nr0b2, Zfp809, Krtap10-22, Wiz, Spata2l, Brsk1, Dis3l,
Mroh4, Hcrt, Allc, Ap3b1, Drd5, Psap, Orai2, Cd160, Gabarapl2, Ctnna3, Adarb1, Ccnjl, Dnase1l3, Hmx2, Cyp4f18, Tmbim4, Saal1, Fancg, Ppp3cc, Ankrd63, Nkx2-5, Asb1, Ssh3, Abca7, Cgnl1,
Slc25a47, Mapk8ip1, BC018242, Chst7, Ndufa6, Sebox, Tmem184a, Ap3s1, Rcor1, Sigirr, Mefv, Stk38l, Cldnd2, Cdh5, Foxi1, Zfc3h1, Psmd1, Anks1, Zcchc9, Cbr2, Itgae, Ikbip, Phf23, Scn5a, Vps8,
Nkd1, Gucy2e, Rilpl2, Cdc42bpb, Meioc, Atr, Mtarc1, Vmn1r230, Tmem97, Camk2g, Zbtb47, Il31, Gpr68, Prdm15, Trpv1, Tmem239, Speg, Disc1, 6430548M08Rik, Tbc1d1, Stim2, Ca2, Eloa, Skil, Khdc1a,
Ptgir, Adamts18, Cyp2g1, Fst, Ttc38, Ehd4, Krt76, Krtap10-10, Nlgn1, Tirap, Uaca, Ffar2, Ralgapa2, Lrch3, Epb41l4b, Rbm44, Bard1, Nppc, Cacna1d, Psapl1, Tsen15, Tnpo1, Necab2, Nptx1, Or10ag52,
Foxn4, Or52n4b, Tnfrsf12a, Slc16a5, Crat, Maip1, Syngr2, Ppp1r13b, Cdh1, Ccdc146, Lypla1, Ins1, Mapk13, Plxna3, Armc10, Ppp4r1, Slc44a5, 2900026A02Rik, Tef, Noxo1, Gdf1, Ube2c, Sel1l3, Lcorl, Nhlrc4,
Nkx2-1, Abhd15, Ces1a, Noto, Tgm4, Klhl32, Grin3b, Cacna1s, Henmt1, Gns, Ascl3, Arf5, Hdac2, Tpbgl, Marchf6, Oprk1, Zfp81, Nat3, Ngb, Itpa, Wfdc5, Ptgdr2, Fam131b, Kcnb1, H2bc7,
Ankrd44, Spdef, Bhlhe40, Mcrip1, Tex15, Spin1, Gjb1, Sack1h, Esyt2, Mkrn2, Optc, Ptp4a3, Heyl, Mrpl30, Wdr53, Dnajc13, Hs3st5, Foxc2, Ppfibp2, Zkscan6, Zfp804a, Vegfa, Tcp11l1, Siglecg, Zfp619,
Zbtb34, Gpat2, Micall1, Mthfr, Med7, Phldb1, Msc, Fbxl6, Mical3, Lcn12, Acnat2, Synpo, Lrrfip1, Rps15, Smtnl1, Tnfaip8, Cenpi, Bach1, Eno3, Dcaf5, Leng8, Polr2h, En2, Foxred2, Abr,
Ppl, Tmpo, Rabgef1, Psmd2, Slc39a11, Gpr26, Pla2g2e, Nherf2, Or2y1e, Pim3, Mdn1, Slc30a10, Kcna1, Grhl2, Cbfa2t2, Il22b, Necab3, Mfap4, Nde1, Vmn1r16, Sod2, St3gal5, Tcerg1, Timm9, Usp2,
Dynlt1c, Igfbp7, Neurl1b, Tal2, Pdzrn4, Snx8, Yju2b, Tpcn1, Pex12, Rbm20, Hrk, Pabpc4, C8b, BC017612, Heatr9, Med19, Pak6, Wnt4, Supt6, Spred2, Ppp1r42, Ncoa6, Magi1, Krtdap, Trim62,
Or51f1, Mt3, Tekt2, Dock8, Hebp2, Mkrn1, Adgrb3, Siglec15, Zkscan14, Rab39a, H2ac19, Dpy30, Sh3gl1, Gkn1, Prmt2ip, Arap1, Ypel1, Sipa1l3, R3hcc1l, Zdhhc13, Zfp622, Myrip, Pmf1, Ddx3x, Cblc,
Unc45a, Saxo6, Eno2, Mtmr1, Olfm2, BC100451, Tmem80, Krt14, Serpina9, Grm2, Kctd6, Pi4ka, Slc52a3, Adprhl1, Mbp, Slc60a2-ps2, Ndst1, Cldn3, Srsf4, Serpinb1c, Rgs16, Flot2, 4921504E06Rik, Tsen2, Rab26,
Akr1e1, Cltb, A530064D06RIK, Shc4, Galnt15, Gzmm, Gramd2a, Apoc3, Rtn4, Irf9, Mtfr2, Hp1bp3, Syk, Dbf4, Lbhd2, Ush1g, Vps72, Rap1gap2, Gprc5a, Tnfrsf8, C1qtnf6, Sdsl, Osbpl7, Nicol1, Sema3c,
Rrp7a, Zfp648, Grk1, Glp1r, S1pr5, Dll3, Slc38a1, Elavl2, Ndufb7, Fam110a, Tex11, Bcap31, Col27a1, Bloc1s4, Nudt16l1, Zxdb, Prm3, Abcc12, Prkcb, Cnep1r1, Sprr2f, Zfyve21, Dot1l, Mfng, Cacna2d4,
Ddrgk1, Sftpc, Serp2, Prrt2, Flvcr2, Rps27l, Pygm, Fer, Gnaz, Casp8ap2, Obp2a, Gnb5, Abca5, Fam98a, Inf2, Selplg, Zfp516, Ppa2, Arl1, Ankrd2, Pkhd1l1, Hormad1, Tex264, Tmem39a, Eif5,
Npas4, Flrt1, Cep131, Ypel2, Cfap97d2, Tpst2, Dynlt1b, Cmtr2, Ube2i, Dzip1, Cyfip2, Rbx1, Def6, H2ac13, Nxnl1, Bbs1, Sirt1, AI837181, Kcnt1, Zfp957, Rhobtb3, Isg20, Ttc39a, Tob1, Apeh,
Fam186b, Vps51, Loxhd1, Gtpbp1, Phf11d, 4930571K23Rik, Ulbp1, Krt16, Tmem74b, Kdsr, Hmg20b, Unc119b, Mef2a, Awat2, Slc35e1, Eif1ad, Gdap1l1, Tmem178, Csnk1g2, 2610318N02Rik, Plppr5, Coro1b, Usp49, Kremen2, Ccrl2,
Rasal1, Fam149a, Plxna4, Grik3, Cutc, Plaat3, Phax, Jmjd6, Satb1, Skida1, A530016L24Rik, Kbtbd8, Gpr3, Selenok, Greb1l, Itga7, Gng7, S1pr1, Tiparp, C1ql3, Hmgcl, Cry2, Srcin1, Scd4, Lsm10,
Cckbr, Gm10136, Sost, Ksr2, Lrrc8b, Mob2, Slc68a1, Htr3a, Nkpd1, Eif4b, Ackr2, Atp9a, Casp8, Bsnd, Dnaaf1, Dynlrb2, Large1, Cibar2, Map2k7, Dync1h1, Lbx1, Kcnh7, Rnf144a, Gal3st2, Pdhb,
Stpg1, Clcn6, Uchl5, Lage3, Mki67, AIM1, Vmn1r176, Sult2a7, Nfya, Pld3, Mtor, Sin3a, Bbs7, Cbx3, Efna5, Dcdc2a, Cib3, Spmip11, Clps, Plekhb1, Gys2, Rasd2, Mal, Krtap11-1, Phactr2,
Mcrip2, Pcbd1, Tango2, Nkx3-1, Pi16, Sh2d4b, Zdhhc16, Cd55b, Synrg, Cyp2w1, Rbpj, Acat3, Nudcd2, Slc38a3, Gata2, Prom1, Tdrd7, Mroh1, Cybb, Zfyve27, Col4a4, Foxp4, Lims2, Faf2, Hexim1,
Samd14, Rpia, Chrna7, Col5a3, Pkd1, Kctd14, Vangl2, Ehbp1l1, Pla2g4b, Tgfbr1, Rpl8, Wnt7a, Cldn11, Scx, C2cd4c, Tchp, Rragb, Dusp7, Wdr81, Rasd1, Eif2b2, Tmc7, Prpf38b, Slc5a8, Ubxn11,
1700030K09Rik, Or5w15, Slc37a2, Exosc1, Cdc37, DUSP13, Tubg2, Gpalpp1, Khdc1b, Eri3, Hdac6, Map2, Bnipl, Nrbf2, Slco2a1, Scamp1, Or9s27, Spry3, Nat14, Lrrfip2, Arl11
